Organism: Mus musculus
Source: miEAA, miRBase Seed family mature

microRNAs (1):
- mmu-miR-320-3p

microRNA set: AAAGCUG
